Selective Tooth Agenesis 2
Homo sapiens, Rat Genome Database disease ontology annotations

Identifier: DOID:9002747
Synonyms: HYD2; Hypodontia-Oligodontia 2; STHAG2
Parent terms: is a tooth agenesis
Evidence codes: IAGP association of genotype and phenotype

Genes annotated directly (3):
- EVC2 (EvC ciliary complex subunit 2): IAGP from ClinVar PMID:25741868
- WNT10A (Wnt family member 10A): IAGP from ClinVar PMID:23401279; IAGP from ClinVar PMID:24043634
- EDA (ectodysplasin A): IAGP from ClinVar PMID:25741868
